# MDH1

Organism: Homo sapiens
Source: miEAA, miRTarBase mature

microRNAs (3):
- hsa-miR-15b-5p
- hsa-miR-186-5p
- hsa-miR-26b-5p
